# parasympathetic nervous system development

Organism: Homo sapiens
Source: Harmonizome dataset GO Biological Process Annotations 2015
Set type: biological process

The process whose specific outcome is the progression of the parasympathetic nervous system over time, from its formation to the mature structure. The parasympathetic nervous system is one of the two divisions of the vertebrate autonomic nervous system. Parasympathetic nerves emerge cranially as pre ganglionic fibers from oculomotor, facial, glossopharyngeal and vagus and from the sacral region of the spinal cord. Most neurons are cholinergic and responses are mediated by muscarinic receptors. The parasympathetic system innervates, for example: salivary glands, thoracic and abdominal viscera, bladder and genitalia. (Gene Ontology, GO_0048486)

Genes (1):
- PHOX2B (paired like homeobox 2B)

Link: http://amigo.geneontology.org/amigo/term/GO:0048486
